Therapeutic Target Database, literature-reported target

Drugs by highest clinical status
Investigative: (35)S-labeled oligonucleotide

Class: mRNA target
Synonyms: mRNA of PKA Ri alpha
Target: Protein kinase A Ri alpha messenger RNA (PKA-Ri-alpha mRNA)
